regulation of cardiac cell fate specification
Macaca mulatta, Gene Ontology annotations

Any process that modulates the frequency, rate or extent of cardiac cell fate specification.

Identifier: GO:2000043
Parent terms: is a regulation of cell fate specification; is a regulation of cardiocyte differentiation
Regulates: regulates cardiac cell fate specification
Aspect: biological process
Evidence codes: IEA electronic annotation

Genes annotated directly (1):
- SOX17 (SRY-box transcription factor 17): involved in, IEA
